# increased embryonic epiblast cell apoptosis

Organism: Mus musculus (genes given as human orthologs)
Source: Harmonizome dataset MPO Gene-Phenotype Associations
Set type: phenotype
Association: gene-phenotype associations from phenotyping studies of knockout mice
Measurement: association by various assays depending on phenotype

increase in the number of embryonic epiblast cells undergoing programmed cell death (Mammalian Phenotype Ontology, MP_0011191)

Genes (8):
HTT, DIDO1, APEX1, BMPR1A, GATA6, RAD51, FKTN, TPT1

Link: http://www.informatics.jax.org/searches/Phat.cgi?id=MP:0011191
